Gene list: BIOCARTA_ERYTH_PATHWAY
Species: Homo sapiens
Database: MSigDB 2026.2.Hs, BioCarta pathways
Description: Erythrocyte Differentiation Pathway. Stem cells in the bone marrow produce a variety of hematopoietic cell types from common progenitor cells under the influence of cytokines and growth factors. CFU-GEMM cells are a key intermediate in the differentiation of granulocytes, erythrocytes, monocytes and megakaryocytes. Erythropoietin (EPO) is a cytokine produced in the kidneys that, along with other cytokines, induces red blood cell (erythrocyte) differentiation in the bone marrow from CFU-GEMM cells. As the erythrocyte lineage progresses, cells lose their nuclei, and move out of the bone marrow into circulation. The ability of EPO to selectively induce red blood cell differentiation has allowed extensive therapeutic use of the recombinant form of this cytokine to treat anemias.

Members (15):
IL9, CSF3, FLT3, IL11, CSF2, CCL3, TGFB2, TGFB1, IGF1, IL3, EPO, KITLG, TGFB3, IL1A, IL6
